Lactase-phlorizin hydrolase (LCT)
Therapeutic Target Database, literature-reported target

Gene: LCT
Synonyms: Lactase-glycosylceramidase; LCT; Glycosyl-hydrolase
Class: Glycosylase
Function: LPH splits lactose in the small intestine.

Drugs by highest clinical status
Investigative: Gluconolactone (inhibitor); ETHYL (1E)-2-PHENYL-N-(SULFOOXY)ETHANIMIDOTHIOATE (inhibitor); Hyacinthacine B3 (inhibitor); D-Gluconhydroximo-1,5-Lactam (inhibitor); 2,5-dideoxy-2,5-imino-dl-glycero-D-manno-heptitol (inhibitor); 2-Deoxy-2fluoro-Glucose (inhibitor); Nojirimycine Tetrazole (inhibitor); 2,5-dideoxy-2,5-imino-D-altritol (inhibitor); Fucose (inhibitor); Alpha-D-Mannose (inhibitor)
